# Sox6 (SRY-box transcription factor 6)

Organism: Rattus norvegicus
Source: ChIP-Atlas target genes
Method: ChIP-seq peaks within 1 kb of the transcription start site, averaged over public experiments; at most 1,000 genes are listed

Genes ranked by mean peak score (543):
Etv6, Cnpy2, Mtf2, Peg12, Ptma, Il17b, G3bp2, Aaas, Kdm3a, Sox5, Sertad4, Tnrc18, Timcc, Oaz2, Sinhcaf, Hltf, Cmtm5, Asf1a, Laptm4a, Oas3, Ddx56, Snapc3, H4c14, Midn, Wwp2,
Cfl1, Cirbp, Magi1, Rab5c, Map4k4, Pcdha7, Rab11b, Oxr1, Zfp397, Mapk8, Rtkn, Fn1, Zfp292, Spred3, Ggn, Zmynd8, Zfp668, Dact3, Ncald, Cox20, Hist1h2ah, Adrm1, Mob3b, Paip2, Rps11,
Ndufs2, Caprin1, Adnp, B3galt6, Rnf44, Edem1, Pcbp4, Kctd4, Ddx17, Sorbs3, Hibadh, Pum3, Hcfc1, LOC499584, Sorbs2, Pnrc1, Kdsr, Ntaq1, Cd24, Dhrsx, Agmo, Fubp1, Dnajb4, Tanc2, Kctd15,
Khdrbs1, Mrpl40, Hira, Llgl1, Ttc39d, Srsf7, Atp5mc3, Smc1a, Ribc1, Mettl21c, Agbl5, Raf1, Pcdha4, Mtmr7, Etv1, Ddx3x, Cdr2, Btbd3, Cbx2, Mug1, Spp1, Sema3d, Mapk6, Rdm1, Gskip,
Atl1, Fmc1, Tob1, Nrarp, Polb, Hspa13, Fkbp7, Asmtl, Akap17a, Mgp, Smad6, Zc3h14, Cyp51, Pde7a, Tmem132a, Nradd, Serinc5, Dpys, Marchf2, Txndc12, Plekhm1, Poglut2, Bivm, Als2, Mpnd,
Flna, Arfgap2, Gadd45a, Slx4ip, Mkks, Ctsl, Hipk3, Nid2-ps16, Limk1, Cnp, Slc16a14, Ten1, Cdk5r1, Bmf, Fam180a, Tubb5, Plpp2, Fam168b, Setd2, Selenoi, Slc7a11, Shc4, Rexo1, Ddhd1, Fbxo43,
Ackr3, Sapcd2, Dhrs3, Nupr2, Actl6b, Mtdh, Inava, Nrip1, Tia1, Spart, Sirt6, Iftap, Tmx1, Pdik1l, Osbpl1a, Fip1l1, Scd2, Acox1, Txndc9, Eif5b, Zfp24, Rexo2, Maco1, Trak1, Rcan1,
Nod1, Vps37a, Cnot7, Clec11a, Sphk1, Ppp2r5c, Atp11a, Agpat2, Rps19l2, Rfc4, Pdia4, Atp6v1f, Eloa2l, Bpifc, Mob3a, Hlx, Rad23a, Kdm2b, Hoxc10, Cacybp, Has2, Cux1, Pcdha11, Rnf14, Akap8l,
Rmdn3, Gxylt1, Gnb1, Cyth3, Nudt13, Ebag9, Ccdc126, Sdccag8, Runx2, Rbm14, Cdo1, Cd96, Rbms2, Prelp, Sirt4, Prkra, Col9a1, Clk1, Selenok, Trib2, Slc20a2, Tlr3, Cxadr, Tmem268, Akirin2,
Usp22, LOC499573, Cabyr, Tmem143, Syngr4, Ppm1b, Pdp2, Mob4, Micu3, Drc8, Smtn, Rbm18, Nme1, Mrrf, Yipf1, Pcyox1l, Eif4a1, Calcoco1, Aplp1, Timp2, Proser3, Eif3c, Tubb4b, Etv4, Terf1,
Cct2, Rims2, Shisa4, Ecrg4, Ogt, Ehbp1, Rhoq, Tti2, Tmem140, Psip1, Panx3, Bdh2, Bbof1, Tra2a, Ptp4a1, Fem1c, Vgll4, Pa2g4, Nat1, Tbc1d19, Spcs2, Riok1, Ptpn13, Pole3, Neurl4,
C5h9orf43, Ppp1r2l1, Cage1, Yars2, Hsph1, Dcun1d4, Coasy, Acsf2, Ywhag, Yju2, Adamts10, Mpc2, Hist1h2af, Dcaf6, Tmem151b, Trpm7, Tatdn2, Rcn2, Rangap1, Plscr3, Mrpl11, Dnajb9, Cytl1, Cnot8, Hapln1,
Zfp608, Septin9, Igf2bp3, Trappc3, Tkt, Phf8l, Igsf3, Dkc1, Baz1b, Yipf4, Copg1, Klhdc10, Smim5, Rfc3, Psca, Ndufs7, Gprc5c, Eif3el1, Csnk1g2, Trappc4, Rps25, Rabgap1l, Papss1, Fbxl12, Fastkd1,
Cox7a2, Cdkn2aip, C2cd4c, Aptx, Alkbh2, Afg3l1, Sema3a, Capza2, Rex1bd, N4bp2l2, Dgka, Gadd45g, Filip1, Narf, Unc5cl, Ptpn14, Itsn1, Zbed3, Tuba1a, Tspan13, Tob2, Rprd1a, Hnrnpa1, Gtf3c6, Cyth2,
Cd151, Fbl, Arhgap11a, Zfp706, Zfp428, Yap1, Tnfrsf11b, Tstd2, Rep15, Ncbp1, Edn1, Spata24, Idh1, Mrpl51, Zfp652, Vps37b, Pcdhga12, Zkscan1, Zfp90, Zc3h8, Stoml1, Rbbp4, Gins1, Chd6, Abhd12b,
Zbtb21, Phtf2, Apc2, Brpf1, Atf6, Kcnj13, Col9a3, Fosl2, Pogk, Tafazzin, Dnase1l1, Dennd6a, Cdk8, Tchp, Ptov1, Kctd1, Gstm5, Hs3st3a1, Ccng2, Tmeff1, Tas2r139, S100a10, Ppp1r9b, Mest, Zfp775,
Nfkbie, Clasrp, Poldip3, Trib1, Cltc, Cdc6, Zfand3, Wsb1, Tsc22d4, Tomm40l, Tent5c, T2, Rab2a, Myct1, Heatr6, Fcgr2a, Dnajc12, Cp, Rrm2, Nudt3, Nhlrc1, Ssrp1, Sod1, Marchf6, Cab39,
Usp44, Trmt2a, Ranbp1, Gtf2i, Ufd1, Cdc45, Smarce1, Klhl5, Cep295nl, Rpl27, Prrg4, Mob1a, Aga, Ythdc1, Slc10a2, Mtmr9, Foxp2, Cd109, Sp7, Hes1, Fam3a, Rpl3, Nuak1, Luzp1, Efna1,
Pik3ap1, Lancl2, Hbp1, Tomm40, Sec14l1, Akap13, Acadl, Zfp799, Trpm4, Tpk1, Smarcc1, Rell1, Plxnb1, Myh9, Inka2, Hrc, Fscn1, Bsdc1, Arhgap39, Mrps9, Dnaja2, Tmem141, Pcdha9, Epha3, Camsap1,
Tmem43, Pdia3, Eif4h, Chchd4, Catsper2, Ywhaz, Tspo, Gstp1, Spred1, Cep41, Tekt4, Serpinb8, 2510039O18Rikl, Plekho1, Fen1, Bdkrb1, Cdc50a, Sec16a, Rpl41, Kdelr2, Nherf1, Slc38a10, Mcoln2, Thsd7a, Rpl36,
Hnrnpu, Dusp12, Zfp358, Tspan11, Tbcc, Ppp2r3b, Plpp5, Mrpl12, Med6, Insr, Idh2, Hdgf, Dhcr7, Cnr2, B3galt4, Atg10, Ankhd1, Plcd1, Lrrc58, Dpp9, Vezf1, Man2a2, Mad1l1, Ccdc86, Uimc1,
Smurf2, Atxn7l3b, Uspl1, Lsm8, Ntmt1, Wdr91, Mettl3, Cxxc4, Kcna6, Nup153, Cmbl, Oaz1, Cr1l, Uso1, Pcdh18, Saxo6, Egr3, Dusp6
